Organism: Homo sapiens
Source: Enrichr library PFOCR Pathways 2023
Set type: genes read from a pathway figure of a published paper
Resource: https://pfocr.wikipathways.org/

Genes (9):
IHH, RSPO2, WNT11, SOX9, WNT4, NOTUM, SHH, FOXF1, WNT7B

Gene list: PMC7875488 F7
Study: PMC7875488
